Organism: Homo sapiens
Source: DisGeNET, all sources
Class: Disease or Syndrome

Score below 0.1, mostly text-mined (40):
- KAT6A (lysine acetyltransferase 6A)
- CREBBP (CREB binding lysine acetyltransferase)
- NRG1 (neuregulin 1)
- NCAM1 (neural cell adhesion molecule 1)
- TNF (tumor necrosis factor)
- SLC48A1 (solute carrier family 48 member 1)
- ABL1 (ABL proto-oncogene 1, non-receptor tyrosine kinase)
- ACTB (actin beta)
- BCR (BCR activator of RhoGEF and GTPase)
- C5AR1 (complement C5a receptor 1)
- CD14 (CD14 molecule)
- CD34 (CD34 molecule)
- CD47 (CD47 molecule)
- CTSB (cathepsin B)
- DMRT1 (doublesex and mab-3 related transcription factor 1)
- EIF4E (eukaryotic translation initiation factor 4E)
- FCGR3A (Fc gamma receptor IIIa)
- FCGR3B (Fc gamma receptor IIIb)
- GABPA (GA binding protein transcription factor subunit alpha)
- HFE (homeostatic iron regulator)
- HMOX1 (heme oxygenase 1)
- IFNG (interferon gamma)
- JAK2 (Janus kinase 2)
- KIT (KIT proto-oncogene, receptor tyrosine kinase)
- LGALS3 (galectin 3)
- MPO (myeloperoxidase)
- NFE2L2 (NFE2 like bZIP transcription factor 2)
- SLC11A2 (solute carrier family 11 member 2)
- MED1 (mediator complex subunit 1)
- PTPN6 (protein tyrosine phosphatase non-receptor type 6)
- OPN1LW (opsin 1, long wave sensitive)
- SLC11A1 (solute carrier family 11 member 1)
- TF (transferrin)
- NR0B2 (nuclear receptor subfamily 0 group B member 2)
- CHMP2B (charged multivesicular body protein 2B)
- SLC40A1 (solute carrier family 40 member 1)
- PAG1 (phosphoprotein membrane anchor with glycosphingolipid microdomains 1)
- PCBP4 (poly(rC) binding protein 4)
- SIRPA (signal regulatory protein alpha)
- RN7SL263P (RNA, 7SL, cytoplasmic 263, pseudogene)

Disease: Erythrophagocytosis
UMLS: C0302486
